Organism: Homo sapiens
Source: ChEA3 tissue library, cervix
Content: genes co-expressed with the factor in samples of this tissue

Co-expressed genes (300):
TMEM192 ZNF814 LLPH ZNF347 HYPK ZNF549 TCF7 MYT1L CA14 ZBTB8A SLA2 KCND3 MTERF4 RILPL2 DNAAF1 RP11-307A17.2 GSTO2 ZNF382 C12orf76 SLC35E3 TRNAU1AP KCNK6 MPLKIP RGMA PDE12
SPRYD4 C18orf32 NEGR1 A1BG KLB RBM48 VPS35L ZNF620 VPS53 ARL10 ZNF394 AC073065.3 PARP8 AC010522.1 UNC13C RP11-286N22.8 GGCX TOGARAM2 P2RX5-TAX1BP3 POLR2J3 RRP8 PRDM5 ZNF548 ZSCAN25 RP11-10O17.1
TSPAN31 ZNF225 PINLYP ALG11 MCF2L2 TMEM236 TTC7B LYRM2 TTLL9 TRMT10B CFAP221 WDR31 RP11-744K17.8 BEST1 RBM7 C2orf81 DRC9 HTRA4 C1orf56 COX6B2 KIR3DX1 AP4S1 INO80C CYB5R4 CAND2
GLB1L3 CEP68 CTC-571O20.1 OPRD1 RP1-261D10.1 DPY19L2P2 KCNB1 TMEM25 SPATA6L AP000662.9 RPS16P5 SNX29 RRN3P1 VTI1A AFG2A CAPS GPATCH2L GMEB1 RPS6KA5 SLC10A1 LAT2 PXMP4 TMEM145 SCAND2P ZKSCAN3
HNRNPA3P9 CH17-472G23.2 RP1L1 ACBD7 NUCLEOLINP1 ZNF490 RPS20P21 COA8 RABL2A SYS1 FAM86B3P ZNF665 ZNF850 OLA1P3 ZNF774 SLC30A4 ALDH2 RPL7AP6 RP11-109P14.8 NRDE2 CCDC90B TUBB1 CLN5 MAB21L3 KIAA2012
GPN2 MOCS3 BTBD18 XPNPEP3 UNC80 AKR1B15 ASB18 LIPG GPR155 ABRAXAS1 NAGK GABPB1 ZNF26 ACOT11 LEAP2 RPL29P14 ZNF791 ICAM4 PHYKPL CHRNG ALPK1 RP11-1017G21.3 SECISBP2 KLF4P1 PANK2
ZNF544 NMNAT1 RP11-397P13.6 RP11-386I23.1 RP11-333E13.2 PCDHB13 FADS6 MTO1 TMEM212 NLRP1 DNAL1 ESCO2 WTIP TPM3P9 TRIM73 TSPYL3 HOOK3 KIRREL3 IRF1 FEM1A KIF6 NOL9 ZNF611 ITK EGR1
CAMK4 FAXDC2 ZNF557 RP1-128O3.5 THUMPD1 DUSP1 CFAP74 CACNG8 RP11-745A24.1 ST8SIA5 KRT8P29 ZNF788P MRPL53P1 ZNF619 RP11-203M5.6 NUP210L TRPM3 MED9 CCDC144A UEVLD ADAT1 MTRNR2L11 PCSK7 USP49 ZNF283
ZNF793 ZNF530 SAG SLC6A14 RPP14 RP11-59D5__B.3 CHMP1B CYB5R5 CYCSP2 SRGAP1 KCNJ18 CENPL ZNF431 BBIP1 KLRD1 CENATAC TMEM140 PYGM MTRFR EIF4E DUSP4 GOLGA8R KRT18P31 PSMD9 POMK
CTD-2521M24.4 DPRXP1 RP11-172F4.2 RFTN2 USP8 VPS26C ATG12 MTRNR2L10 MYO15A SLC26A8 RP11-474L11.5 SLC25A30 SLC1A6 BNIPL RPL7AP65 NECAP2 RPL31P52 POC1B PRDM7 SAP30BP RP11-757C15.4 NECTIN4-AS1 SLC51A MRNIP EIF1AD
MCF2L ZNF597 SULT1C2 ZNF226 TPH2 AC019206.1 MAP3K13 RP11-646I6.3 F2RL3 FTLP8 SPEF2 ZMYND19P1 PABPC1P1 ZNF7 CIDECP1 ATP6V0E1P1 NUDT6 TTC34 PBLD AC008759.1 CTRC FOXP1 ZNF445 CEACAM22P RP11-5P18.1
ZNF562 RPL23AP30 MORN4 ZC3H11D STKLD1 HPR WHAMMP3 TENM1 RPS15AP11 PRR13P2 MTND1P9 FAM47E ZNF197 HCAR1 RP11-478H13.4 CYP27C1 DNTTIP2 CHMP1B2P TM2D3 AAK1 ZC3H12A ELF2 RP11-479I16.2 DNAJC7 CFAP68

Transcription factor: ZNF426 (zinc finger protein 426)
